Autoimmune Lymphoproliferative Syndrome Type 2B
Homo sapiens, DisGeNET, all sources

UMLS: C1846545
Class: Disease or Syndrome

Score 0.3 or more (7):
CASP8, FAS, COL1A1, NRAS, FASLG, COL5A1, COL5A2

Score below 0.1, mostly text-mined (7):
CASP10, FADD, FN1, TLR4, TNFRSF1A, RIPK1, RIPK3
